Organism: Gallus gallus
Source: Gene Ontology annotations
Aspect: molecular function
Evidence codes: IBA biological aspect of ancestor; IEA electronic annotation; IMP mutant phenotype

Genes annotated directly (2):
- GDPD5: enables, IMP PMID:23329048; IBA; IEA
- GPCPD1: enables, IEA

Genes annotated directly: enables, IBA; IEA (4):
ENPP6 GDE1 GDPD2 GDPD4

GO term: glycerophosphodiester phosphodiesterase activity
Catalysis of the reaction: a glycerophosphodiester + H2O = an alcohol + sn-glycerol 3-phosphate.
Identifier: GO:0008889
Parent terms: is a phosphoric diester hydrolase activity
